# LINC00690

Organism: Homo sapiens
Source: Enrichr library lncHUB lncRNA Co-Expression
Set type: genes whose expression correlates most with the named gene across public RNA-seq samples
Resource: https://amp.pharm.mssm.edu/lnchub/

Genes (100):
- ACSBG2 (acyl-CoA synthetase bubblegum family member 2)
- ACTL7A (actin like 7A)
- ACTL7B (actin like 7B)
- ACTL9 (actin like 9)
- ACTRT2 (actin related protein T2)
- ANKRD7 (ankyrin repeat domain 7)
- ASB18 (ankyrin repeat and SOCS box containing 18)
- BOD1L2 (biorientation of chromosomes in cell division 1 like 2)
- BPIFA3 (BPI fold containing family A member 3)
- C10orf62 (chromosome 10 open reading frame 62)
- C16orf78 (chromosome 16 open reading frame 78)
- C16orf82 (chromosome 16 open reading frame 82)
- CATSPER4 (cation channel sperm associated 4)
- CBLL2 (Cbl proto-oncogene like 2)
- CCDC42 (coiled-coil domain containing 42)
- CCDC70 (coiled-coil domain containing 70)
- CCT8L2 (chaperonin containing TCP1 subunit 8 like 2)
- CETN1 (centrin 1)
- CIMIP4 (ciliary microtubule inner protein 4)
- CMTM2 (CKLF like MARVEL transmembrane domain containing 2)
- CRX (cone-rod homeobox)
- CST8 (cystatin 8)
- CYLC2 (cylicin 2)
- DAOA (D-amino acid oxidase activator)
- DEFB105A (defensin beta 105A)
- DEFB118 (defensin beta 118)
- DEPDC4 (DEP domain containing 4)
- DKKL1 (dickkopf like acrosomal protein 1)
- EXD1 (exonuclease 3'-5' domain containing 1)
- FAM221B (family with sequence similarity 221 member B)
- GALNTL5 (polypeptide N-acetylgalactosaminyltransferase like 5)
- GARIN3 (golgi associated RAB2 interactor family member 3)
- GJD4 (gap junction protein delta 4)
- GK2 (glycerol kinase 2)
- GLT6D1 (glycosyltransferase 6 domain containing 1)
- GOLGA6A (golgin A6 family member A)
- GOLGA6B (golgin A6 family member B)
- GOLGA6C (golgin A6 family member C)
- GOLGA6D (golgin A6 family member D)
- GOLGA6L2 (golgin A6 family like 2)
- GOLGA8F (golgin A8 family member F)
- GOLGA8G (golgin A8 family member G)
- GSTT4 (glutathione S-transferase theta 4)
- H1-7 (H1.7 linker histone)
- HMGB4 (high mobility group box 4)
- IQCF2 (IQ motif containing F2)
- IQCF3 (IQ motif containing F3)
- IRGC (immunity related GTPase cinema)
- KIF2B (kinesin family member 2B)
- KIR3DX1 (killer cell immunoglobulin like receptor, three Ig domains X1 (pseudogene))
- KLHL10 (kelch like family member 10)
- LYPD4 (LY6/PLAUR domain containing 4)
- NCR1 (natural cytotoxicity triggering receptor 1)
- NFILZ (NFIL3 like basic leucine zipper)
- NTMT2 (N-terminal Xaa-Pro-Lys N-methyltransferase 2)
- OR10K1 (olfactory receptor family 10 subfamily K member 1)
- OR2B3 (olfactory receptor family 2 subfamily B member 3)
- OR4K2 (olfactory receptor family 4 subfamily K member 2)
- OR5A1 (olfactory receptor family 5 subfamily A member 1)
- OR5AP2 (olfactory receptor family 5 subfamily AP member 2)
- OR5W2 (olfactory receptor family 5 subfamily W member 2)
- OR6S1 (olfactory receptor family 6 subfamily S member 1)
- OR9Q1 (olfactory receptor family 9 subfamily Q member 1)
- P3R3URF (PIK3R3 upstream open reading frame)
- PCDHB1 (protocadherin beta 1)
- PDHA2 (pyruvate dehydrogenase E1 subunit alpha 2)
- PGK2 (phosphoglycerate kinase 2)
- PHF7 (PHD finger protein 7)
- POM121L12 (POM121 transmembrane nucleoporin like 12)
- PPP3R2 (protein phosphatase 3 regulatory subunit B, beta)
- PRM1 (protamine 1)
- PRM2 (protamine 2)
- PROP1 (PROP paired-like homeobox 1)
- PRR30 (proline rich 30)
- PRSS37 (serine protease 37)
- SCP2D1 (SCP2 sterol binding domain containing 1)
- SEC14L3 (SEC14 like lipid binding 3)
- SEPTIN12 (septin 12)
- SHOX (SHOX homeobox)
- SLC19A4P (solute carrier family 19 member 4, pseudogene)
- SLC35G3 (solute carrier family 35 member G3)
- SLC35G4 (solute carrier family 35 member G4)
- SLC35G5 (solute carrier family 35 member G5)
- SPAM1 (sperm adhesion molecule 1)
- SPATA3 (spermatogenesis associated 3)
- SPATA4 (spermatogenesis associated 4)
- SUN5 (Sad1 and UNC84 domain containing 5)
- TAAR5 (trace amine associated receptor 5)
- TEX38 (testis expressed 38)
- TEX44 (testis expressed 44)
- TEX51 (testis expressed 51)
- TEX54 (testis expressed 54)
- TMEM225 (transmembrane protein 225)
- TMEM271 (transmembrane protein 271)
- TPD52L3 (TPD52 like 3)
- TRIM75 (tripartite motif containing 75)
- TSSK1B (testis specific serine kinase 1B)
- UBQLN3 (ubiquilin 3)
- ZNRF4 (zinc and ring finger 4)
- ZPBP (zona pellucida binding protein)
